gga-miR-202-5p
Gallus gallus, miRDB v6.0

Method: targets predicted by MirTarget, scored from 50 to 100; a score above 80 is most likely real

Predicted targets, score 80 to 90 (75):
- AGMO (alkylglycerol monooxygenase)
- AP1S2 (adaptor related protein complex 1 sigma 2 subunit)
- ATP12A (ATPase H+/K+ transporting non-gastric alpha2 subunit)
- ATVR1 (serine/threonine-protein kinase receptor)
- B3GALT6 (beta-1,3-galactosyltransferase 6)
- BATF3 (basic leucine zipper ATF-like transcription factor 3)
- BEND4 (BEN domain containing 4)
- BTBD10 (BTB domain containing 10)
- C1QL3 (complement C1q like 3)
- C3H8ORF80 (chromosome 3 open reading frame, human C8orf80)
- CAMSAP2 (calmodulin regulated spectrin associated protein family member 2)
- CCDC28A (coiled-coil domain containing 28A)
- CCDC3 (coiled-coil domain containing 3)
- CDC27 (cell division cycle 27)
- CMPK1 (cytidine/uridine monophosphate kinase 1)
- COL24A1 (collagen type XXIV alpha 1 chain)
- CPEB3 (cytoplasmic polyadenylation element binding protein 3)
- CUL3 (cullin 3)
- DDX18 (DEAD-box helicase 18)
- DIAPH2 (diaphanous related formin 2)
- EEA1 (early endosome antigen 1)
- ENOPH1 (enolase-phosphatase 1)
- EPC1 (enhancer of polycomb homolog 1)
- ESM1 (endothelial cell specific molecule 1)
- FBXO30 (F-box protein 30)
- FGFBP1 (fibroblast growth factor binding protein 1)
- FN3K (fructosamine 3 kinase)
- GAS2 (growth arrest specific 2)
- GTF2H5 (general transcription factor IIH subunit 5)
- H2AC33 (H2A clustered histone 33)
- HVCN1 (hydrogen voltage gated channel 1)
- JAKMIP2 (janus kinase and microtubule interacting protein 2)
- KBTBD3 (kelch repeat and BTB domain containing 3)
- KCND3 (potassium voltage-gated channel subfamily D member 3)
- KCNH8 (potassium voltage-gated channel subfamily H member 8)
- LMBRD1 (LMBR1 domain containing 1)
- LOC101749460 (interleukin-31 receptor subunit alpha-like)
- LOC428144 (thyrotropin-releasing hormone receptor-like)
- LRCH1 (leucine rich repeats and calponin homology domain containing 1)
- MIER1 (MIER1 transcriptional regulator)
- MMP13 (matrix metallopeptidase 13)
- MZT1 (mitotic spindle organizing protein 1)
- PAG1 (phosphoprotein membrane anchor with glycosphingolipid microdomains 1)
- PLCD1 (phospholipase C delta 1)
- PREPL (prolyl endopeptidase-like)
- PTPN21 (protein tyrosine phosphatase non-receptor type 21)
- PXDNL (peroxidasin like)
- RAB10 (RAB10, member RAS oncogene family)
- RASGEF1A (RasGEF domain family member 1A)
- RBFOX2 (RNA binding fox-1 homolog 2)
- RGS10 (regulator of G-protein signaling 10)
- RNASET2 (ribonuclease T2)
- SAMD8 (sterile alpha motif domain containing 8)
- SCN8A (sodium voltage-gated channel alpha subunit 8)
- SEC61A2 (Sec61 translocon alpha 2 subunit)
- SH2D2A (SH2 domain containing 2A)
- SLC35D3 (solute carrier family 35 member D3)
- SLC39A10 (solute carrier family 39 member 10)
- SLC4A7 (solute carrier family 4 member 7)
- SLC9A3R2 (SLC9A3 regulator 2)
- SPG7 (SPG7, paraplegin matrix AAA peptidase subunit)
- STOX2 (storkhead box 2)
- SUZ12 (SUZ12 polycomb repressive complex 2 subunit)
- TAFA2 (TAFA chemokine like family member 2)
- TET2 (tet methylcytosine dioxygenase 2)
- TFDP2 (transcription factor Dp-2)
- TGFBR1 (transforming growth factor beta receptor 1)
- TGFBR2 (transforming growth factor beta receptor 2)
- TLN2 (talin 2)
- TRHDE (thyrotropin releasing hormone degrading enzyme)
- UBAC1 (UBA domain containing 1)
- WDR26 (WD repeat domain 26)
- WFIKKN2 (WAP, follistatin/kazal, immunoglobulin, kunitz and netrin domain containing 2)
- ZBTB2 (zinc finger and BTB domain containing 2)
- ZNF148 (zinc finger protein 148)

Predicted targets, score 90 to 100 (53):
ACSL3, ARHGAP42, ARHGEF6, BCL11A, BCR, CEP170, CNOT6L, CTTNBP2NL, DDX17, ENAH, ETFDH, FAM76B, GIN1, GRIA3, GRID2, HES5A, HTT, KHDRBS2, KMT5B, KREMEN1, LATS1, LEMD2, LMTK2, MAPK13, MGAT4C,
MOCOS, MPP6, MSRB3, MTMR2, PAPD5, PCF11, PLRG1, PPIL2, RAB39B, RAG2, RAP1A, RASSF9, RNF11, RNFT1, SBF2, SCNN1G, SIM1, SLITRK4, SP4, SPTBN1, SSBP2, TENM1, THAP10, TRAF3, UBE2Q2,
USP15, ZNF800, ZRSR2

Transcript models since retired from RefSeq, score 80 or more (96):
XM_004934707, XM_004935581, XM_004936202, XM_004939175, XM_004939343, XM_004939933, XM_004939934, XM_004940660, XM_004941065, XM_015273215, XM_015273223, XM_015275297, XM_015275298, XM_015276224, XM_015276553, XM_015276555, XM_015276556, XM_015276619, XM_015277689, XM_015277694, XM_015277700, XM_015278191, XM_015278196, XM_015278435, XM_015279016,
XM_015279018, XM_015279090, XM_015280725, XM_015281430, XM_015281844, XM_015281845, XM_015281846, XM_015282854, XM_015283492, XM_015283967, XM_015283970, XM_015283971, XM_015283972, XM_015283973, XM_015283974, XM_015283975, XM_015283976, XM_015283977, XM_015284051, XM_015284293, XM_015284294, XM_015284303, XM_015285818, XM_015286176, XM_015286177,
XM_015286178, XM_015286383, XM_015286384, XM_015286823, XM_015287010, XM_015287818, XM_015287823, XM_015287932, XM_015287962, XM_015287979, XM_015288009, XM_015288046, XM_015288060, XM_015288062, XM_015288065, XM_015288075, XM_015288085, XM_015288661, XM_015288662, XM_015288673, XM_015288839, XM_015288909, XM_015289967, XM_015290354, XM_015290375,
XM_015291036, XM_015291037, XM_015292752, XM_015294047, XM_015296498, XM_015296632, XM_015296633, XM_015297820, XM_015298875, XM_015298876, XM_015298877, XM_015298878, XM_015299020, XM_015299021, XM_015299022, XM_015299023, XM_015300258, XM_015300259, XM_015300418, XM_015301814, XM_419890
